# negative regulation of neuron differentiation

Organism: Mus musculus
Source: Gene Ontology annotations
Aspect: biological process
Evidence codes: IBA biological aspect of ancestor; IDA direct assay; IEA electronic annotation; IGI genetic interaction; IMP mutant phenotype; ISO sequence orthology; ISS sequence or structural similarity

Any process that stops, prevents, or reduces the frequency, rate or extent of neuron differentiation.

Genes annotated directly (63):
- Apbb1 (amyloid beta precursor protein binding family B member 1): acts upstream of or within, IMP (occurs in telencephalon ventricular layer; negatively regulates neuron differentiation) PMID:18278038
- App (amyloid beta precursor protein): acts upstream of or within, IDA (negatively regulates neuron differentiation) PMID:18278038; IGI with Cntn2 (occurs in telencephalon ventricular layer; negatively regulates neuron differentiation) PMID:18278038
- Aspm (abnormal spindle microtubule assembly): acts upstream of or within, IMP PMID:16798874
- Bex1 (brain expressed X-linked 1): acts upstream of or within, ISO
- Bmp7 (bone morphogenetic protein 7): acts upstream of or within, IMP PMID:16325379; ISO PMID:16325379 | involved in, IEA
- Calr (calreticulin): involved in, IEA; ISO
- Casz1 (castor zinc finger 1): acts upstream of or within, IMP (negatively regulates neuron differentiation) PMID:25654255
- Cd24a (CD24a antigen): acts upstream of or within, IMP PMID:15737737
- Cdk5rap2 (CDK5 regulatory subunit associated protein 2): involved in, IMP PMID:20471352
- Cit (citron): acts upstream of or within, ISO PMID:17488780
- Cntn2 (contactin 2): acts upstream of or within, IGI with App (occurs in telencephalon ventricular layer; negatively regulates neuron differentiation) PMID:18278038
- Cntn4 (contactin 4): involved in, ISS; IEA; ISO
- Ctdsp1 (CTD small phosphatase 1): acts upstream of or within, IDA PMID:17403776
- Ddx6 (DEAD-box helicase 6): acts upstream of or within, IMP (occurs in cerebral cortex; negatively regulates neuron differentiation) PMID:25456498
- Disp3 (dispatched RND transporter family member 3): involved in, ISS; ISO
- Dixdc1 (DIX domain containing 1): involved in, IMP PMID:20624590
- Dll1 (delta like canonical Notch ligand 1): acts upstream of or within, IMP (negatively regulates neuron differentiation) PMID:20081190 | involved in, IMP PMID:19389377
- Dtx1 (deltex 1, E3 ubiquitin ligase): involved in, IEA; ISO
- Eif2ak4 (eukaryotic translation initiation factor 2 alpha kinase 4): involved in, IMP PMID:23447528
- Eif4e (eukaryotic translation initiation factor 4E): acts upstream of or within, IMP (occurs in cerebral cortex; negatively regulates neuron differentiation) PMID:25456498
- Eif4enif1 (eukaryotic translation initiation factor 4E nuclear import factor 1): acts upstream of or within, IGI with Eif4e (occurs in cerebral cortex; negatively regulates neuron differentiation) PMID:25456498
- Fezf2 (Fez family zinc finger 2): acts upstream of or within, IDA (occurs in glutamatergic neuron; negatively regulates neuron differentiation) PMID:24997765
- Foxa2 (forkhead box A2): acts upstream of or within, IGI with Foxa2 (occurs in future hindbrain; negatively regulates neuron differentiation) PMID:17922007
- Foxg1 (forkhead box G1): acts upstream of or within, IMP (occurs in telencephalon ventricular layer) PMID:12151532; IMP (occurs in cerebral cortex; negatively regulates neuron differentiation) PMID:14704420; IMP (occurs in cerebral cortex ventricular layer; negatively regulates neuron differentiation) PMID:7605629
- Fuom (fucose mutarotase): acts upstream of or within, IMP (occurs in hypothalamus; negatively regulates neuron differentiation) PMID:20609214
- Gli3 (GLI-Kruppel family member GLI3): acts upstream of or within, IMP (occurs in telencephalon; negatively regulates neuron differentiation) PMID:19048639
- Gpr37l1 (G protein-coupled receptor 37-like 1): acts upstream of or within, IMP PMID:24062445
- Hes1 (hes family bHLH transcription factor 1): acts upstream of or within, IGI with Hes5 (occurs in embryo; negatively regulates neuron differentiation) PMID:10205173; IGI with Notch1 (occurs in embryo; negatively regulates neuron differentiation) PMID:10205173; IMP (occurs in embryo; negatively regulates neuron differentiation) PMID:10205173; IGI with Hes5 (occurs in neural tube; negatively regulates neuron differentiation) PMID:15496443; 2 more | involved in, IBA
- Hes5 (hes family bHLH transcription factor 5): acts upstream of or within, IGI with Hes1 (occurs in embryo; negatively regulates neuron differentiation) PMID:10205173; IGI with Notch1 (occurs in embryo; negatively regulates neuron differentiation) PMID:10205173; IMP (occurs in embryo; negatively regulates neuron differentiation) PMID:10205173; IGI with Hes1 (occurs in neural tube; negatively regulates neuron differentiation) PMID:15496443; 2 more | involved in, IEA
- Hey1 (hairy/enhancer-of-split related with YRPW motif 1): involved in, IMP PMID:19631204; IBA
- Hmg20a (high mobility group 20A): acts upstream of or within, IDA PMID:22570500; IGI with Hmg20b PMID:22570500
- Hoxa2 (homeobox A2): acts upstream of or within, IGI with Meis1 PMID:18164701; IGI with Hoxd3 PMID:18164701; IGI with Pbx1 PMID:18164701; IMP (occurs in facial ganglion; negatively regulates neuron differentiation) PMID:18164701
- Id2 (inhibitor of DNA binding 2): acts upstream of or within, IMP (occurs in main olfactory bulb; negatively regulates neuron differentiation) PMID:19109490
- Id4 (inhibitor of DNA binding 4): acts upstream of or within, IMP (occurs in cerebral cortex; negatively regulates neuron differentiation) PMID:15882580
- Irx3 (Iroquois related homeobox 3): acts upstream of or within, IDA (negatively regulates neuron differentiation) PMID:10830170
- Isl1 (ISL1 transcription factor, LIM/homeodomain): acts upstream of or within, IGI with Isl2 (occurs in spinal cord; negatively regulates neuron differentiation) PMID:14766174 | involved in, IEA
- Isl2 (insulin related protein 2 (islet 2)): acts upstream of or within, IGI with Isl1 (occurs in spinal cord; negatively regulates neuron differentiation) PMID:14766174; IMP (occurs in spinal cord; negatively regulates neuron differentiation) PMID:14766174 | involved in, IEA
- Jag1 (jagged 1): acts upstream of or within, IMP (negatively regulates neuron differentiation) PMID:20081190
- Lbx1 (ladybird homeobox 1): acts upstream of or within, IMP (occurs in spinal cord lateral wall; negatively regulates neuron differentiation) PMID:16234809; IMP (occurs in spinal cord roof plate; negatively regulates neuron differentiation) PMID:16234809
- Lmx1a (LIM homeobox transcription factor 1 alpha): acts upstream of or within, IMP (occurs in neural tube lateral wall; negatively regulates neuron differentiation) PMID:15148302
- Lsm1 (LSM1 homolog, mRNA degradation associated): acts upstream of or within, IMP (occurs in cerebral cortex; negatively regulates neuron differentiation) PMID:25456498
- Med1 (mediator complex subunit 1): involved in, IMP PMID:16723356
- Meis1 (Meis homeobox 1): acts upstream of or within, IGI with Hoxa2 PMID:18164701; IGI with Pbx1 PMID:18164701
- Mib1 (MIB E3 ubiquitin protein ligase 1): acts upstream of or within, IMP (occurs in future hindbrain; negatively regulates neuron differentiation) PMID:16000382; IMP (occurs in future forebrain; negatively regulates neuron differentiation) PMID:16000382
- Nkx2-2 (NK2 homeobox 2): acts upstream of or within, IMP (occurs in future spinal cord; negatively regulates neuron differentiation) PMID:10217145; IDA (negatively regulates neuron differentiation) PMID:10830170
- Notch1 (notch 1): acts upstream of or within, IGI with Hes1 (occurs in embryo; negatively regulates neuron differentiation) PMID:10205173; IGI with Hes5 (occurs in embryo; negatively regulates neuron differentiation) PMID:10205173; IMP (occurs in cerebral cortex mantle layer; negatively regulates neuron differentiation) PMID:16120638 | involved in, ISO; IEA
- Notch3 (notch 3): acts upstream of or within, IMP (occurs in lung; negatively regulates neuron differentiation) PMID:15064243 | involved in, IEA
- Nr2e1 (nuclear receptor subfamily 2, group E, member 1): acts upstream of or within, IMP (occurs in prosencephalon; negatively regulates neuron differentiation) PMID:12527005; IMP (occurs in cerebral cortex; negatively regulates neuron differentiation) PMID:12527005; IMP (occurs in brain; negatively regulates neuron differentiation) PMID:14702088; IMP (occurs in retina) PMID:16702404; 1 more
- Olig2 (oligodendrocyte transcription factor 2): acts upstream of or within, IDA (negatively regulates neuron differentiation) PMID:11566099
- Pax6 (paired box 6): acts upstream of or within, IGI with Gli2 (occurs in neural tube floor plate; negatively regulates neuron differentiation) PMID:16950124
- Pbx1 (pre B cell leukemia homeobox 1): acts upstream of or within, IGI with Meis1 PMID:18164701; IGI with Hoxa2 PMID:18164701
- Phox2b (paired-like homeobox 2b): acts upstream of or within, IGI with Phox2b (occurs in future hindbrain; negatively regulates neuron differentiation) PMID:17922007
- Prpf19 (pre-mRNA processing factor 19): acts upstream of or within, IDA PMID:16352598
- Ptbp1 (polypyrimidine tract binding protein 1): involved in, IDA PMID:17679093
- Rest (RE1-silencing transcription factor): involved in, IDA PMID:15907476; IMP PMID:27819263; ISS; IBA; 2 more
- Rmp64 (ribonuclease MRP subunit p64): acts upstream of or within, IDA PMID:19906856
- Six3 (sine oculis-related homeobox 3): involved in, IDA PMID:17576749
- Sox2 (SRY (sex determining region Y)-box 2): acts upstream of or within, IDA (negatively regulates neuron differentiation) PMID:16631155
- Sox3 (SRY (sex determining region Y)-box 3): involved in, ISS
- Tlx3 (T cell leukemia, homeobox 3): acts upstream of or within, IGI with Lbx1 (occurs in spinal cord lateral wall; negatively regulates neuron differentiation) PMID:16234809; IGI with Lbx1 (occurs in spinal cord roof plate; negatively regulates neuron differentiation) PMID:16234809
- Tunar (Tcl1 upstream neural differentiation associated RNA): involved in, IMP PMID:35036403
- Zfp536 (zinc finger protein 536): acts upstream of or within, IDA PMID:19398580
- Zhx2 (zinc fingers and homeoboxes 2): acts upstream of or within, IDA (occurs in cerebral cortex; negatively regulates neuron differentiation) PMID:19515908

Genes annotated directly: involved in, ISO (9):
Cav1, Fmr1, Il1b, Itgb1, Nbn, Rhoa, Rtn4, Spag9, Trp73

Genes annotated directly: involved in, ISO; IEA (8):
- Ascl1 (achaete-scute family bHLH transcription factor 1)
- Dmd (dystrophin, muscular dystrophy)
- Foxo3 (forkhead box O3)
- Gdf11 (growth differentiation factor 11)
- Mag (myelin-associated glycoprotein)
- Rap1gap (Rap1 GTPase-activating protein)
- Shoc2 (Shoc2, leucine rich repeat scaffold protein)
- Slc6a4 (solute carrier family 6 (neurotransmitter transporter, serotonin), member 4)

Further genes annotated to more specific terms (11):
Wnt3a, Sox9, Cntf, Dlx1, B2m, Gsk3b, Shh, Sox8, Pou4f2, Ptger3, Dlx2

Identifier: GO:0045665
Synonyms: down regulation of neuron differentiation; down-regulation of neuron differentiation; downregulation of neuron differentiation
Parent terms: is a negative regulation of cell differentiation; is a regulation of neuron differentiation
Regulates: negatively regulates neuron differentiation
Child terms with annotated genes: negative regulation of mechanoreceptor differentiation (4); negative regulation of photoreceptor cell differentiation (7); negative regulation of stomach neuroendocrine cell differentiation (1); negative regulation of amacrine cell differentiation (2); negative regulation of dopaminergic neuron differentiation (3); negative regulation of forebrain neuron differentiation (4)
